# OVKATE

Organism: Homo sapiens
Source: Harmonizome dataset CCLE Cell Line Gene Expression Profiles
Set type: cell line
Association: gene-cell line associations by differential expression of gene across cell lines
Measurement: gene expression by microarray

Human ovarian carcinoma cell line from serous papillary adenocarcinoma. (BRENDA Tissue and Enzyme Source Ontology, BTO_0003503)

High expression (467):
TMEM130, FOLR3, SIM1, KLK7, FLG, IFT70B, SLC4A11, CLIC5, MAJIN, ARK2N, CCL28, IDNK, VEPH1, FKTN, TMCC3, PHC3, SLC66A1LP, SCARA3, FOLR1, S100A1, KAZN, HOXD3, PCTP, FLJ32955, TMEM100,
DRC11, ADAMTS15, PKNOX1, LOC100506834, SLC48A1, SPOCK2, TMUB2, PLEKHB1, KLHL14, CCDC89, CCDC6, ST6GALNAC2, TMEM128, VSIR, ZNF718, PARD3B, SPIN1, SKA2, RASL12, LCN12, EGFL6, SUGT1P3, LINC00540, IFT80, ACSF2,
MEIG1, RYR1, AK1, ICA1L, CDH18, EHF, KIAA0232, PRPF18, IL15, NECTIN3-AS1, ZBTB6, GK5, NOXA1, SCRN3, OTUD7B, BKGD, ST6GALNAC5, THRSP, S1PR3, TBL1XR1, CYTH3, LIX1, SMR3A, DEFB124, LHCGR,
RAI2, NBEAL1, LOC100507516, NPR1, PRIMA1, CUEDC1, PPP2R3A, ASCC1, LINC01558, TMEM139, MMADHC, MAML2, IFT70A, BAIAP2, RGCC, MBNL2, ZNF189, ERBB4, SERPINA5, NDST1, MSLN, CLU, RAPGEF3, BTC, CIRSR,
KCNK15, ATP6V1G1, DEFB1, LRRC63, TENT5B, LPP-AS2, CPLANE1, CDH6, OPRPN, SPTLC1, BHLHE41, TSPAN12, REM1, CCDC146, SAMD8, PPP3CA-DT, BCAM, C9orf50, TRHDE, DNAJB12, RPP38, GPX3, ANGPTL1, TK1, PALMD,
TRAM1L1, CCDC43, EFCAB13, SKIL, KCNB1, KAT8, TACSTD2, PEA15, SSPN, ITGB8, PGM1, PDCL, OSBPL11, IL40, DNAJC19, SSX5, MARCHF7, DOK7, SIAH3, PRRG2, NYAP2, NRG4, PLA2G7, DIRAS2, PRKCI,
RBM18, CCDC158, DNAJB2, HAUS3, CRYAB, GABRG3, FAM107A, ZMYND11, MESP1, ADORA1, C1orf210, AQP5, CYBRD1, EPHB1, LOC100288911, GAS1, CCDC148, THY1, SUPT4H1, ENDOU, UBR3, TMPRSS3, GRIN2A, CXorf38, PTGDS,
BPIFA2, RND3, PRPSAP1, PTH2R, KLHDC8A, SLC34A2, TSPAN2, TMEM125, HEXIM1, EGOT, RPL39L, SPTBN5, RGMA, TMEM25, TBC1D19, SLC71A1, DHX40, ZBTB26, RBBP8, EMX2OS, S100A13, CDC42EP4, MC5R, GORASP2, FBXW2,
CDKL2, RNF114, REEP3, PRDX5, GUCY1B2, PDCD10, LOC100505710, NIPSNAP3B, SOSTDC1, GRN, GOLM2, TANK, FAM181A, HECW1, PLEKHA3, ITGB6, CHRDL1, SFTPD, KBTBD12, MRFAP1L1, OVOL2, LAPTM4A, LEKR1, DHDH, FAM227B,
MDH1B, CLDN16, SCCPDH, BBS1, MEOX1, LOC441179, TMEM178A, RETREG2, MFN1, CDC42, LINC00472, RASSF8, PELI1, CFAP126, UPK3B, SF3B1, ENPP5, ARHGAP29, CCDC121, DSC1, OXR1, APOA1, HOXD1, CATSPERE, CLDN3,
VTCN1, PGGHG, IFI27L1, IGF1, KLK8, CLTC, MRFAP1, INIP, VPS26A, TMEM38B, ACKR3, EPHX3, RMST, ZNF518B, TANC1, HRCT1, LOC100505650, SCYL2, NDUFA8, SCP2, LMBRD2, RHOF, SLCO3A1, GGTA1P, PPM1H,
FAT3, SLC41A2, ADRA1B, KBTBD3, NAB1, AGAP1, IDH1-AS1, IER3IP1, TLR5, SELENOF, KCNK9, ANXA7, HAPLN3, RBKS, PIK3CA, CACNG4, DNAI7, PHOX2A, NUDT12, PPA1, TMEM245, MUC16, FIGN, CHAF1B, CCDC82,
SVOPL, HAGLR, SMOC2, PORCN, PTX3, KIN, DYDC2, AIF1L, BBS12, ZNF385B, PTGS1, NDST3, MORN5, RBM11, ZWINT, SHISA9, NRAD1, MSANTD4, VEZF1, MUC20, RARG, NDUFB3, ATP5MC3, HM13, SUMO1,
CCDC85A, FAM131A, SLC38A1, ZNF639, MRPS18C, SMR3B, CILP, CRB2, FBXO36, ANAPC16, PBLD, LOC100507054, ZFP37, AAMDC, RPE, VCF1, THNSL2, ARL6IP6, SPTSSB, AKR1E2, KLK5, VAV3, CWF19L2, AGPS, CAPS,
HAT1, RAB14, PIGC, SSB, FBXO3, GUCY1A2, IRX3, PECR, RHEX, TRDC, KRCC1, WT1, SUSD4, RNF20, DSC2, RIOK3, MYNN, ANPEP, TBCE, CP, ZIC4, LOC100129098, AJUBA, TMEM169, STX17,
WFDC2, ABCB6, ACTL6A, SECTM1, LOC100287896, SLC6A12, FBLN7, UBQLN1, SLC44A2, ERICH5, CFAP20DC, HEY2, PLCB1, ABLIM2, CCDC8, TRAV30, ETFBKMT, SLC71A2, SYT8, LRIF1, MTX2, SLC25A51, SLC35B1, KLK6, EMX2,
JRKL, LGALSL, TMTC1, KLHL24, EPB41L4A, JDP2, C20orf204, TRIM47, MAL, FOXS1, HOXD4, MYO3B, ZFR, GCA, ADAMTSL3, NOXO1, SPON1, RCHY1, LOC643085, THEMIS2, TM2D1, RGS11, PDE6D, IDI2-AS1, TDRD7,
PPP3CA, AVPR2, RAB6B, ZMAT2, TDRD9, DNAJC25, ST3GAL6, IMPA2, MYL6, LEMD1, WDR31, ENPP4, PPIG, CDIPT, FBN3, NRIP1, NIPSNAP3A, LOC100506497, GGPS1, MRPL33, ARID4B, MLF1, DAAM1, CREG1, SPAG16,
CFAP46, B3GALNT1, PPP1R21, CDNF, PCDHB17P, USP32, HACL2, ANXA2P3, RSRC1, ATP5ME, CA2, TMEM267, PAX8, LRIG3, ANKRD49, TNFAIP2, GALNT17

Low expression (515):
EP400, SCAF8, SEC23IP, EIF3D, SBNO1, VARS1, PDCD11, EWSR1, ACACA, CDKN1B, DHX33, GTPBP2, SRPK1, CAPN15, UBAP2, UTP6, PES1, PPRC1, SMG6, PABPC4, TTLL12, ARHGAP10, AARSD1, AKIRIN2, INTS1,
ACLY, GAPDH, IRF8, FBXO31, AGPAT1, KARS1, BORCS5, CABIN1, VARS2, ATF6B, BLTP2, NLE1, INTS15, KAT2A, SYNE3, RPL23, ALAS1, LOC440434, RAD51D, CASC3, ABCF1, TSR1, ZNF318, PHB2, TEKT1,
RPL13, EIF3A, RRP9, ZBTB9, RXRB, EEF1A1, ZC3H12D, CDK12, RRP12, E2F3, IPO7, TIMM13, RBM15B, CMTR1, TAF1C, WDR46, DNMBP, LOC100505685, CUTC, ATXN7L2, PFAS, GARS1, BAG6, PTP4A1, EIF1,
NUP98, VCP, SF3A1, UBE2R2, RPL3, POLR1C, PRDM16, MRPS10, GBF1, RBM6, NOC4L, PRPF8, LINC00051, BRD2, POFUT1, DDX55, ZCCHC8, TTTY11, PGAM5, XPO5, BYSL, QSOX2, HACL1, SNORA68, SKIC2,
DAXX, GRIN2C, ZNF609, EDC4, DDX51, WRNIP1, MLX, SUPT6H, LRP5L, OGA, DHX16, SFSWAP, RPL14, WEE1, STRAP, GEMIN4, TRIM27, PTBP1, PUS1, AP2A2, ONECUT1, ADSL, CSNK1E, PITPNB, CCT8,
FAM3D, VPS53, RPL8, QARS, DHX37, ZNF451, WSB1, PPIL2, SLC7A5, CSNK2B, EIF3L, C1QBP, TRMU, DDX53, EIF4ENIF1, EMG1, MYO19, RPF2, ARMH3, CTDNEP1, TWNK, DTNBP1, SLC26A6, TRIM26, C6orf136,
ITFG2, MTHFD1L, DHX38, ADAMTSL1, SPECC1L, HMGA1, NCOR2, C8orf74, MED1, JARID2, NXNL1, APOB, CSNK1G2, COX15, GLUD1, RPS6, ZNF26, PIP4K2B, TRIM3, OR1F1, PVALB, EQTN, RRS1, EIF2S1, UBR2,
TRIM39, FFAR2, SELENOO, CALY, DPEP3, AATF, SBNO2, RPP40, BTRC, MTHFSD, SNRPC, ADIPOR2, TAF10, SHQ1, EXTL3, CHAMP1, DESI1, CDC5L, SYNRG, TSLP, PRKDC, CCDC38, PHLPP2, SOCS7, PTRHD1,
IMPDH2, HTR7, RRP8, APTX, CHCHD4, LIG3, RPL4, MRPS25, MAD2L1BP, LSM2, PIGO, TXLNGY, RNF8, C6orf120, PENK, ZC3H18, EIF2B1, RPTN, MPHOSPH6, AARS2, PSME3, MON1B, APOE, IDE, HDLBP,
GMEB1, RPLP2, KMT5A, GNG8, PIGH, THOC5, SURF6, OXSR1, SPIC, CDKAL1, RIPPLY1, LOC93432, SYNDIG1L, HMGXB4, RHBDD3, ZZEF1, MPHOSPH9, MAP3K4, MAGOHB, SCD, TAMM41, RRP7A, LINC00852, SLC25A28, RANBP1,
AKNAD1, CSMD1, MDC1, WWOX, MMP24, RNASE7, TCF20, AP3D1, LINC00327, OSTM1, NSMCE4A, SYNCRIP, SUFU, LARS2, YARS1, UBE2G1, SLC15A4, GTF2H1, CENPO, PRMT3, BRPF1, CALHM6, NLK, DDX52, PA2G4,
PROX1, NOL6, RPS4Y1, C3orf36, STAT5B, GAP43, NUP153, CCDC77, POLE, NDUFA10, GDF5, COL2A1, LZTR1, RND2, KCNH6, CTR9, PRRC2A, SMARCC1, PPP2R5D, USP22, MIEF1, PP2D1, A4GALT, SCAP, FXR2,
GJA4, RFWD3, HMGXB3, ILRUN, SLC22A11, AFG3L1P, SMU1, GNL3, GPAM, CARS1, ATP6V0A2, RTCB, DUSP7, PDZD8, TRIM66, MBD3, GID4, ZNF407, LOC100506446, RNPEPL1, CABP1, SLC5A12, TPP2, SLC6A11, SFXN2,
EXOC2, CYP4A11, LRRC71, SHD, SPAG11B, IL17F, GNB1L, WIPF2, TENM1, CUL7, ARL6IP4, NAPSB, NDUFA9, IMMT, ASIP, SCN1A, PDE4D, PRR3, LTV1, PTPN23, TRABD, TM4SF20, SNRNP48, SRSF6, FGF16,
SETD5, TSKS, TMEM242, POLR2A, SRARP, ANKRD13B, CACNA1F, COPS3, SSH2, TPI1, MRPL2, HCG18, MRPL43, RAPGEF1, JRK, WAPL, TASOR, HAUS7, STOML2, AMD1, DENR, ANKRD11, EXOSC1, GRIK1, SLC6A6,
SRCAP, NUFIP2, NOC3L, ZKSCAN3, SPIRE2, TKT, MRPL45, TOP3A, ARHGAP17, TFIP11, EIF2S2, TNFSF11, DGKD, SF3A2, NEURL4, TMPRSS15, TRAV21, MTG1, PSMD7, USP47, USP10, ARHGEF7, PDXP, ELAC2, CEP83,
TNK2, RRP36, TIMM9, ADPRM, MRPS18B, C19orf73, PRKD3, FOXP4, FABP6, GTPBP1, GALT, UBP1, ZBTB2, KIAA0586, SERGEF, PLEKHA8, POLR3H, C6orf89, ITIH5, CLUH, HDHD5, TNFAIP8, FUT2BP, DRG1, HIC2,
MASP2, KLHDC4, DAZAP1, DHODH, TLN1, SSH1, AP1B1, LINC00482, XPO4, TRAV40, NCOR1, DOT1L, AGK, CEP250, NCAPD2, TLL2, DUS3L, ATP5F1D, CYB561D2, CAD, VTI1B, NLRC4, FAM222B, IGF2BP2-AS1, MYO9B,
GOSR1, ANGPTL8, COX10, PSMG4, FOXK1, GPX5, NOP2, PSMD3, MRPL39, SPG7, TXN2, TAF8, USP16, KCNJ12, NLRP10, GATB, RAD54L2, MIER2, CPNE9, DPH3, HMHB1, GLG1, LOC388780, SLC34A1, TMEM272,
TUBG1, ALLC, LOC100630918, PUS7, FAM186A, SOX7, SEMG2, HSDL1, CFDP1, GOLGA3, FAM47C, DHX30, GLO1, CCNJ, SNHG29, GOT1L1, ATG7, WDR27, SLF2, FAM120B, HCFC1, POLR1A, MAK16, GPATCH2, DNTT,
TMEM196, HBS1L, ENTREP3, STARD3, GCAT, ASXL2, MPPED1, BTAF1, SLC35D3, PI4K2A, SCML4, HOGA1, XPC, IQSEC3, TKTL1
